# cystathionine gamma-lyase activity

Organism: Aspergillus nidulans FGSC A4
Source: Gene Ontology annotations
Aspect: molecular function
Evidence codes: IBA biological aspect of ancestor; IMP mutant phenotype

Catalysis of the reaction: L-cystathionine + H2O = 2-oxobutanoate + L-cysteine + NH4+.

Genes annotated directly (1):
- ANIA_01446 (cystathionine gamma-lyase CYS3): enables, IMP PMID:19685245; IBA

Identifier: GO:0004123
Parent terms: is a carbon-sulfur lyase activity
